# myosin binding

Organism: Candida tropicalis MYA-3404
Source: Gene Ontology annotations
Aspect: molecular function
Evidence codes: IEA electronic annotation

Binding to a myosin; myosins are any of a superfamily of molecular motor proteins that bind to actin and use the energy of ATP hydrolysis to generate force and movement along actin filaments.

Genes annotated directly (1):
- CTRG_00529 (uncharacterized protein): enables, IEA

Identifier: GO:0017022
Parent terms: is a cytoskeletal protein binding
